p65 (part 2 of 2)
Homo sapiens, TFLink, small- and large-scale evidence

Targets, continued:
MTRF1L MTRFR MTSS1 MTTP MTUS1 MTX1 MTX2 MUC1 MUS81 MUTYH MVB12A MVD MVK MVP MXD1 MXI1 MYADM MYBBP1A MYBL1 MYC MYCBP MYCBP2 MYCBPAP MYCL MYCT1
MYDGF MYEOV MYH10 MYH9 MYL11 MYL12A MYL12B MYL5 MYL6B MYLK MYNN MYO10 MYO18A MYO18B MYO1B MYO1C MYO1D MYO1E MYO5B MYO5C MYO9A MYO9B MYOF MYPOP MYZAP
MZF1 MZT1 MZT2B N4BP2L2 N4BP3 NAA15 NAA16 NAA20 NAA25 NAA30 NAA35 NAA38 NAA40 NAA50 NAA60 NAA80 NAB1 NABP1 NABP2 NACA NACC1 NADK2 NAE1 NAGA NAGK
NAGLU NAIF1 NALCN NAMPT NANOS3 NANS NAP1L1 NAP1L4 NAPA NAPG NARF NARS1 NARS2 NASP NAT10 NAT9 NAV1 NAV2 NAV3 NAXD NAXE NBEA NBEAL1 NBEAL2 NBL1
NBN NBPF1 NBPF11 NBPF12 NBPF26 NBR1 NCAPD2 NCAPD3 NCAPG NCAPG2 NCAPH2 NCBP2 NCBP2AS2 NCEH1 NCKAP5L NCLN NCOA1 NCOA2 NCOA3 NCOA4 NCOA5 NCOA7 NCOR1 NCOR2 NCR3LG1
NCSTN NDC1 NDC80 NDE1 NDEL1 NDFIP2 NDNF NDOR1 NDRG1 NDRG2 NDRG4 NDST1 NDST2 NDUFA10 NDUFA11 NDUFA13 NDUFA2 NDUFA3 NDUFA5 NDUFA6 NDUFA7 NDUFA8 NDUFAB1 NDUFAF3 NDUFAF4
NDUFAF6 NDUFAF7 NDUFAF8 NDUFB1 NDUFB10 NDUFB2 NDUFB3 NDUFB4 NDUFB6 NDUFB7 NDUFB9 NDUFC1 NDUFC2 NDUFC2-KCTD14 NDUFS1 NDUFS2 NDUFS3 NDUFS5 NDUFS7 NDUFV1 NDUFV2 NDUFV3 NECAB3 NECAP1 NECTIN1
NECTIN2 NECTIN3 NEDD4 NEDD4L NEDD8 NEDD8-MDP1 NEDD9 NEFM NEGR1 NEIL2 NEIL3 NEK10 NEK11 NEK7 NEK8 NEK9 NELFA NELFB NELFE NEMP1 NES NET1 NEU1 NEURL2 NEURL3
NEURL4 NF1 NF2 NFAT5 NFATC1 NFATC2 NFATC2IP NFATC3 NFATC4 NFE2L1 NFE2L2 NFE2L3 NFIA NFIB NFIC NFIX NFKB1 NFKB2 NFKBIA NFKBIB NFKBID NFKBIE NFKBIL1 NFKBIZ NFRKB
NFU1 NFX1 NFXL1 NFYA NFYC NGEF NGLY1 NGRN NHEJ1 NHERF2 NHP2 NHSL1 NHSL2 NIBAN1 NIBAN2 NIBAN3 NICN1 NICOL1 NIF3L1 NIFK NINJ1 NINJ2 NIP7 NIPA2 NIPAL4
NIPBL NIPSNAP1 NIPSNAP2 NISCH NKAIN4 NKAPD1 NKIRAS1 NKIRAS2 NKTR NKX3-1 NLGN2 NLK NLRC5 NLRP1 NLRX1 NMD3 NME1 NME2 NME6 NME7 NMNAT1 NMNAT2 NMRAL1 NMT1 NMT2
NNMT NOA1 NOB1 NOC3L NOC4L NOCT NOD2 NOL10 NOL11 NOL12 NOL3 NOL4 NOL4L NOL7 NOLC1 NOP10 NOP14 NOP2 NOP53 NOP58 NOS3 NOSIP NOTCH1 NOTCH4 NOTUM
NOVA1 NOVA2 NOX4 NOXA1 NPAT NPC1 NPC2 NPDC1 NPHP1 NPHP3 NPHS1 NPLOC4 NPM1 NPR1 NPRL3 NPTN NPW NQO1 NQO2 NR1D2 NR1H2 NR1H3 NR1I2 NR2C1 NR2C2
NR2F1 NR2F2 NR3C2 NR4A1 NR4A2 NR4A3 NR6A1 NRARP NRBP1 NRCAM NRDC NRDE2 NREP NRF1 NRG1 NRGN NRIP1 NRL NRM NRP1 NRP2 NRSN2 NRXN2 NRXN3 NSD2
NSD3 NSFL1C NSMAF NSMCE1 NSMCE2 NSMF NSRP1 NSUN2 NSUN4 NSUN6 NT5C NT5C3A NT5DC2 NT5E NTAN1 NTAQ1 NTHL1 NTMT1 NTN1 NUAK2 NUB1 NUCB1 NUCB2 NUCLEOLIN NUDCD1
NUDCD2 NUDCD3 NUDT1 NUDT14 NUDT16L1 NUDT18 NUDT2 NUDT21 NUDT4 NUDT4B NUDT9 NUF2 NUFIP2 NUMA1 NUMB NUMBL NUP107 NUP133 NUP153 NUP155 NUP205 NUP214 NUP35 NUP42 NUP43
NUP50 NUP54 NUP58 NUP62 NUP85 NUP88 NUP98 NUSAP1 NUTF2 NUTM1 NVL NXF1 NXN NXT1 NYAP1 OARD1 OAS3 OAT OAZ1 OAZ2 OCEL1 OCIAD1 ODAD1 ODAD3 ODAD4
ODC1 ODF2 ODR4 OGDH OGFOD1 OGFOD2 OGFOD3 OGG1 OGT OIP5 OLA1 OLFM2 OLFML2B OMA1 OPA1 OPA3 OPN3 OPTN ORAI1 ORAI2 ORC2 ORC3 ORC4 ORC5 ORC6
ORMDL1 ORMDL2 OS9 OSBP OSBP2 OSBPL10 OSBPL11 OSBPL3 OSBPL5 OSBPL6 OSBPL7 OSBPL8 OSBPL9 OSCAR OSCP1 OSGEP OSGIN1 OSGIN2 OSMR OST4 OSTM1 OTUB1 OTUD1 OTUD4 OTUD6B
OTUD7B OTULIN OTULINL OVCA2 OXA1L OXCT1 OXLD1 OXSM OXSR1 P2RX2 P2RX4 P2RY6 P3H1 P3H2 P3H3 P4HA1 P4HA2 P4HB P4HTM PA2G4 PAAF1 PABPC1 PABPN1 PACC1 PACRGL
PACSIN2 PAF1 PAFAH1B2 PAFAH1B3 PAFAH2 PAGR1 PAICS PAIP1 PAIP2 PAIP2B PAK1 PAK1IP1 PAK2 PAK4 PALB2 PALD1 PALM PALM2AKAP2 PALMD PALS1 PALS2 PAM16 PAN2 PANK2 PANK3
PANO1 PANX1 PAPLN PAPSS1 PAPSS2 PAQR4 PAQR8 PARD6A PARK7 PARN PARP1 PARP11 PARP12 PARP2 PARP6 PARP8 PARP9 PARS2 PARVA PARVB PASK PATL1 PATL2 PATZ1 PAWR
PAXBP1 PBRM1 PBX1 PBX2 PC PCBP2 PCBP4 PCDH1 PCDH10 PCDH12 PCDH7 PCDH9 PCDHGC3 PCF11 PCGF1 PCGF2 PCGF3 PCID2 PCIF1 PCLAF PCM1 PCMT1 PCMTD1 PCNA PCNP
PCNT PCNX1 PCNX3 PCNX4 PCOLCE PCYOX1 PCYOX1L PCYT1A PDAP1 PDCD1LG2 PDCD4 PDCD6 PDCD6IP PDCL3 PDE4A PDE4B PDE4C PDE4D PDE4DIP PDE6D PDE7A PDE7B PDE8A PDE9A PDF
PDGFB PDGFC PDGFD PDGFRB PDHB PDHX PDIA4 PDIA5 PDIK1L PDK1 PDK2 PDLIM1 PDLIM3 PDLIM4 PDLIM5 PDLIM7 PDP1 PDP2 PDPK1 PDPR PDS5A PDSS2 PDXDC1 PDXK PDXP
PDZD2 PDZK1IP1 PEAK1 PEAK3 PEBP4 PECAM1 PEDS1 PEDS1-UBE2V1 PEF1 PEG10 PELI1 PELI3 PELP1 PEMT PEPD PER1 PER2 PERP PES1 PET100 PEX1 PEX10 PEX11B PEX11G PEX14
PEX16 PEX19 PEX2 PEX3 PEX39 PEX5 PEX6 PFDN1 PFDN4 PFDN5 PFDN6 PFKFB3 PFKFB4 PFKL PFKM PFN1 PFN4 PGAM1 PGAM5 PGAP1 PGAP2 PGAP6 PGBD3 PGBD4 PGD
PGK1 PGLS PGM2 PGM2L1 PGP PGPEP1 PGRMC2 PGS1 PHACTR2 PHACTR4 PHAF1 PHAX PHB2 PHC2 PHC3 PHETA1 PHF1 PHF12 PHF13 PHF14 PHF19 PHF20 PHF21A PHF23 PHF3
PHF5A PHF7 PHIP PHKG2 PHLDA1 PHLDA2 PHLDA3 PHLDB1 PHLDB2 PHLPP1 PHOSPHO1 PHOSPHO2 PHPT1 PHRF1 PHTF1 PHTF2 PHYH PHYHIP PI16 PI4KA PI4KB PIAS3 PIAS4 PIBF1 PICALM
PICK1 PIDD1 PIERCE1 PIERCE2 PIF1 PIGA PIGB PIGBOS1 PIGC PIGF PIGG PIGK PIGL PIGN PIGO PIGP PIGS PIGT PIGU PIGX PIGZ PIH1D1 PIH1D2 PIK3C2A PIK3C2B
PIK3C3 PIK3CA PIK3CB PIK3CD PIK3IP1 PIK3R1 PIK3R2 PIK3R3 PIK3R4 PIKFYVE PIM1 PIM2 PINX1 PIP4K2B PIP4P1 PIP4P2 PIP5K1A PIP5KL1 PIPOX PIR PISD PITHD1 PITPNA PITPNB PITPNC1
PITPNM2 PITRM1 PJA2 PJVK PKD1 PKD1L1 PKIA PKIB PKIG PKM PKMYT1 PKN2 PKNOX1 PKP4 PLA2G4B PLA2G4C PLA2G6 PLAA PLAGL2 PLAT PLAU PLAUR PLBD2 PLCB3 PLCB4
PLCD1 PLCD3 PLCXD2 PLD1 PLD2 PLD3 PLEC PLEKHA1 PLEKHA3 PLEKHA4 PLEKHA6 PLEKHA7 PLEKHA8 PLEKHB1 PLEKHB2 PLEKHF2 PLEKHG2 PLEKHG3 PLEKHG4 PLEKHH3 PLEKHJ1 PLEKHM1 PLEKHM3 PLEKHO1 PLEKHO2
PLGRKT PLIN3 PLK2 PLK3 PLK4 PLLP PLOD1 PLOD2 PLOD3 PLPP1 PLPP4 PLPP5 PLPP6 PLPPR1 PLRG1 PLSCR1 PLSCR3 PLSCR4 PLTP PLVAP PLXDC1 PLXNA2 PLXNB2 PLXND1 PMAIP1
PMEL PMF1 PML PMM1 PMP22 PMPCA PMS1 PMS2 PMVK PNKD PNKP PNN PNO1 PNP PNPLA1 PNPLA2 PNPLA3 PNPLA6 PNPLA7 PNPLA8 PNPO PNPT1 PNRC1 PNRC2 POC1A
POC1B POC1B-GALNT4 POC5 PODXL POFUT1 POFUT2 POFUT4 POGK POGLUT1 POLA2 POLB POLD1 POLD3 POLD4 POLDIP2 POLDIP3 POLE POLE3 POLG POLG2 POLH POLI POLK POLM POLN
POLR1A POLR1C POLR1E POLR1F POLR1G POLR1H POLR2A POLR2B POLR2C POLR2E POLR2F POLR2G POLR2H POLR2L POLR2M POLR3C POLR3D POLR3E POLR3F POLR3G POLR3GL POLR3H POLRMT POM121 POM121C
POMGNT1 POMK POMP POMT1 POMT2 PON2 POP1 POP4 POP5 POP7 POPDC1 POR POT1 POU2F1 POU2F2 PPA1 PPA2 PPAN PPARD PPAT PPCDC PPDPF PPFIA3 PPFIA4 PPFIBP1
PPFIBP2 PPHLN1 PPIA PPID PPIG PPIL3 PPIL4 PPIP5K2 PPM1A PPM1B PPM1D PPM1F PPM1G PPM1J PPM1K PPM1M PPM1N PPME1 PPOX PPP1CA PPP1CB PPP1R10 PPP1R11 PPP1R12A PPP1R12B
PPP1R12C PPP1R13L PPP1R14B PPP1R15A PPP1R15B PPP1R16A PPP1R16B PPP1R18 PPP1R2 PPP1R21 PPP1R35 PPP1R37 PPP1R3B PPP1R3D PPP1R3E PPP1R3F PPP1R7 PPP1R8 PPP2CA PPP2CB PPP2R1A PPP2R1B PPP2R2A PPP2R3A PPP2R3B
PPP2R3C PPP2R5B PPP2R5D PPP3CC PPP3R1 PPP4C PPP4R1 PPP4R2 PPP4R3A PPP4R3B PPP5C PPP6C PPP6R1 PPP6R3 PPRC1 PPTC7 PPWD1 PQBP1 PRADC1 PRAG1 PRC1 PRCC PRCD PRCP PRDM1
PRDM11 PRDM4 PRDM8 PRDX1 PRDX2 PRDX3 PRDX5 PRDX6 PREB PRELID1 PRELID3A PREPL PREX2 PRICKLE1 PRICKLE3 PRICKLE4 PRIM2 PRIMPOL PRKAA1 PRKAB1 PRKAB2 PRKACA PRKAG1 PRKAG2 PRKAG3
PRKAR1A PRKAR1B PRKAR2A PRKCB PRKCD PRKCE PRKCH PRKCI PRKCSH PRKCZ PRKD2 PRKD3 PRKDC PRKRA PRKRIP1 PRMT1 PRMT2 PRMT3 PRMT5 PRMT7 PRMT9 PRNP PROCA1 PROCR PROKR1
PRORP PROSER3 PRP4K PRPF18 PRPF19 PRPF3 PRPF38B PRPF39 PRPF4 PRPF40A PRPF6 PRPF8 PRPSAP1 PRPSAP2 PRR11 PRR12 PRR14 PRR14L PRR29 PRR3 PRR4 PRRC1 PRRC2A PRRC2B PRRC2C
PRRG2 PRRT2 PRSS27 PRUNE1 PRXL2A PRXL2B PRXL2C PSAP PSD PSD3 PSEN1 PSENEN PSIP1 PSMA1 PSMA2 PSMA4 PSMA5 PSMA6 PSMA7 PSMB10 PSMB3 PSMB6 PSMB8 PSMB9 PSMC3IP
PSMC4 PSMC5 PSMC6 PSMD1 PSMD11 PSMD12 PSMD13 PSMD14 PSMD2 PSMD3 PSMD4 PSMD5 PSMD7 PSMD8 PSMD9 PSME1 PSME2 PSME3 PSMG1 PSMG2 PSMG3 PSMG4 PSORS1C1 PSPC1 PSPH
PSTPIP2 PTBP1 PTBP3 PTCD1 PTCD2 PTCD3 PTDSS1 PTDSS2 PTEN PTGER1 PTGER4 PTGES PTGES2 PTGES3 PTGES3L PTGFRN PTGR2 PTGS2 PTK2 PTK6 PTK7 PTMA PTMS PTOV1 PTP4A2
PTPA PTPDC1 PTPN1 PTPN11 PTPN12 PTPN13 PTPN14 PTPN2 PTPN23 PTPN4 PTPRA PTPRB PTPRE PTPRG PTPRH PTPRK PTRH1 PTRH2 PTRHD1 PTS PTTG1IP PTX3 PUF60 PUM1 PUM2
PUM3 PURA PURB PUS7 PVR PWP1 PWWP2A PWWP3A PXDC1 PXK PXMP2 PXN PYCR1 PYGO2 PYM1 PYROXD2 PYURF PZP QDPR QKI QPCTL QRSL1 QTMAN QTRT1 QTRT2
R3HCC1 R3HDM2 RAB10 RAB11A RAB11B RAB11FIP1 RAB11FIP2 RAB11FIP5 RAB12 RAB13 RAB14 RAB18 RAB21 RAB23 RAB24 RAB26 RAB27A RAB29 RAB2A RAB2B RAB30 RAB32 RAB34 RAB35 RAB36
RAB3A RAB3D RAB40C RAB43 RAB5A RAB5B RAB5C RAB5IF RAB6A RAB7A RAB8A RAB8B RABEP1 RABEP2 RABEPK RABGAP1 RABGAP1L RABGEF1 RABGGTA RABGGTB RABIF RABL3 RAC1 RAC2 RACK1
RAD1 RAD17 RAD18 RAD21 RAD23A RAD23B RAD50 RAD51 RAD52 RAD54B RAD54L RAD9A RAD9B RAET1L RAI14 RALB RALBP1 RALGAPA2 RALGAPB RALGDS RALGPS1 RALY RAMP2 RANBP1 RANBP10
RANBP2 RANBP3 RANBP6 RAP1B RAP1GDS1 RAP2A RAP2B RAP2C RAPGEF1 RAPGEF2 RAPGEF3 RAPGEF4 RAPGEF5 RAPGEF6 RAPH1 RARA RARB RARG RARRES1 RARS1 RARS2 RASA1 RASA4 RASAL2 RASD2
RASGRP3 RASIP1 RASSF1 RASSF2 RASSF3 RASSF4 RASSF5 RAVER1 RAVER2 RB1 RB1CC1 RBBP4 RBBP6 RBBP8 RBCK1 RBFOX2 RBIS RBKS RBL1 RBM12 RBM12B RBM14 RBM15B RBM17 RBM18
RBM19 RBM22 RBM23 RBM25 RBM26 RBM34 RBM39 RBM42 RBM43 RBM45 RBM48 RBM4B RBM6 RBM7 RBM8A RBMS1 RBMX RBMXL1 RBPJ RBPMS RBX1 RC3H1 RC3H2 RCAN1 RCBTB2
RCC1 RCC1L RCC2 RCCD1 RCHY1 RCL1 RCN1 RCN3 RCOR1 RCOR3 RDH10 RDH5 RDX RECK RECQL4 REEP5 REL RELA RELB RELCH RELL1 RELN RELT REN REPIN1
RER1 RERE RESF1 RETREG2 RETREG3 RETSAT REV1 REV3L REX1BD REXO2 REXO5 RFC2 RFC5 RFESD RFFL RFK RFLNA RFX1 RFX2 RFX3 RFX5 RFXANK RGL1 RGL2 RGS10
RGS12 RGS14 RGS2 RGS20 RGS3 RGS5 RGS9 RGS9BP RHBDD2 RHBDD3 RHBDF1 RHBDF2 RHBDL2 RHCE RHEB RHEBL1 RHEX RHOA RHOB RHOBTB1 RHOBTB2 RHOC RHOF RHOG RHOJ
RHOT1 RIC1 RIC8A RIC8B RICTOR RIDA RIF1 RIGI RILPL2 RIMOC1 RIN1 RIN2 RING1 RINL RINT1 RIOK1 RIOK3 RIOX1 RIPK1 RIPK2 RIPOR1 RLF RMC1 RMDN1 RMDN2
RMND1 RMND5B RMP64 RNASEH1 RNASEH2C RNASEK RNASEK-C17orf49 RND1 RND2 RND3 RNF10 RNF103 RNF115 RNF121 RNF122 RNF123 RNF126 RNF13 RNF138 RNF139 RNF14 RNF141 RNF144B RNF145 RNF149
RNF152 RNF166 RNF167 RNF168 RNF169 RNF170 RNF181 RNF187 RNF19B RNF207 RNF213 RNF215 RNF216 RNF24 RNF26 RNF31 RNF34 RNF38 RNF4 RNF41 RNF44 RNF8 RNFT2 RNGTT RNH1
RNLS RNMT RNPEPL1 RNPS1 RO60 ROBO1 ROBO3 ROBO4 ROCK1 ROGDI ROPN1L RP1 RP2 RPA2 RPA3 RPAIN RPAP3 RPE RPF2 RPGR RPGRIP1L RPL10 RPL10A RPL11 RPL12
RPL13 RPL13A RPL15 RPL18 RPL19 RPL21 RPL22 RPL22L1 RPL23 RPL23A RPL24 RPL26L1 RPL27 RPL27A RPL28 RPL3 RPL31 RPL32 RPL34 RPL35 RPL36 RPL36AL RPL37 RPL37A RPL38
RPL39 RPL39L RPL41 RPL5 RPL6 RPL7 RPL8 RPL9 RPLP0 RPLP1 RPLP2 RPN2 RPP14 RPP25L RPP38 RPP40 RPRD1A RPRD2 RPS10 RPS10-NUDT3 RPS11 RPS12 RPS13 RPS14 RPS15
RPS15A RPS16 RPS17 RPS18 RPS19 RPS19BP1 RPS2 RPS21 RPS24 RPS25 RPS27 RPS27A RPS27L RPS28 RPS29 RPS3 RPS3A RPS4X RPS5 RPS6 RPS6KA2 RPS6KA3 RPS6KA5 RPS6KB1 RPS6KB2
RPS7 RPS8 RPS9 RPUSD3 RPUSD4 RRAD RRAGA RRAGC RRAS RRBP1 RRM2 RRM2B RRN3 RRP1 RRP12 RRP1B RRP36 RRP8 RSAD1 RSBN1L RSF1 RSL1D1 RSL24D1 RSPH1 RSPH14
RSPRY1 RSRC1 RSRC2 RSRP1 RSU1 RTCA RTEL1-TNFRSF6B RTF1 RTF2 RTKN RTL8B RTN2 RTN3 RTN4 RTN4IP1 RTRAF RUBCN RUFY1 RUNX1 RUNX1T1 RUSC1 RUSC2 RUVBL2 RWDD1 RWDD4
RXFP1 RXFP4 RXRA RXRB S100A10 S100A11 S100A16 S100A2 S100A3 S100A4 S100PBP S1PR1 SAC3D1 SACK1D SACK1G SACM1L SAE1 SAFB SAFB2 SAMD10 SAMD11 SAMD13 SAMD14 SAMD4A SAMD4B
SAMHD1 SAP130 SAP18 SAP30 SAR1A SAR1B SARAF SARNP SARS1 SARS2 SART1 SASS6 SAT1 SAV1 SAXO1 SAXO2 SAXO5 SBF1 SBF2 SBNO1 SBNO2 SCAF1 SCAF11 SCAI SCAMP1
SCAMP2 SCAMP3 SCAMP4 SCAND1 SCAP SCAPER SCARF1 SCARF2 SCD SCFD1 SCLT1 SCLY SCMH1 SCNM1 SCNN1A SCO1 SCO2 SCOC SCRIB SCRN2 SCYL2 SCYL3 SDC2 SDC4 SDCBP
SDCBP2 SDCCAG8 SDE2 SDF2 SDF2L1 SDF4 SDHA SDHAF1 SDHAF2 SDHB SDHC SDHD SDK1 SDR39U1 SEC11A SEC11C SEC13 SEC14L1 SEC14L2 SEC14L5 SEC16A SEC22C SEC23A SEC23B SEC23IP
SEC24A SEC24D SEC31A SEC61A1 SEC61A2 SEC63 SECISBP2 SECISBP2L SEH1L SELE SELENOH SELENOI SELENOK SELENON SELENOT SELENOW SEMA3B SEMA4C SEMA6A SEMA6B SEMA7A SENP1 SENP3 SENP8 SEPSECS
SEPTIN10 SEPTIN11 SEPTIN2 SEPTIN4 SEPTIN7 SEPTIN9 SERAC1 SERBP1 SERHL2 SERINC1 SERINC2 SERINC3 SERINC4 SERP1 SERPINB6 SERPINB8 SERPINE1 SERPINE2 SERPINH1 SERTAD1 SERTAD2 SERTAD3 SESN1 SESTD1 SETD1A
SETD3 SETD4 SETD5 SETD6 SETD7 SETD9 SETDB1 SETDB2 SETX SEZ6 SF1 SF3A2 SF3A3 SF3B1 SF3B2 SF3B4 SF3B5 SFI1 SFPQ SFR1 SFT2D1 SFT2D2 SFXN2 SFXN4 SGCE
SGIP1 SGK1 SGK3 SGMS1 SGMS2 SGO1 SGPP2 SGSM2 SGSM3 SGTA SH2B1 SH2B3 SH2D3C SH2D5 SH3BGR SH3BGRL2 SH3BGRL3 SH3BP1 SH3BP2 SH3BP4 SH3BP5 SH3D19 SH3GL1 SH3GLB1 SH3GLB2
SH3KBP1 SH3RF1 SH3RF2 SH3TC1 SHARPIN SHB SHC1 SHE SHH SHISA4 SHISA5 SHKBP1 SHLD2 SHLD3 SHMT2 SHOC2 SHPRH SHROOM3 SHROOM4 SHTN1 SIAH1 SIAH2 SIDT2 SIGIRR SIK2
SIK3 SIL1 SINHCAF SIPA1 SIPA1L1 SIPA1L3 SIRAL1 SIRAL2 SIRPB2 SIRT1 SIRT2 SIRT3 SIRT4 SIRT5 SIRT6 SIVA1 SIX5 SKA1 SKA2 SKA3 SKAP2 SKI SKIC2 SKIC3 SKIC8
SKIDA1 SKIL SKP1 SKP2 SLAIN2 SLBP SLC11A2 SLC12A4 SLC12A6 SLC12A7 SLC12A9 SLC15A4 SLC16A1 SLC16A11 SLC16A13 SLC16A5 SLC17A9 SLC19A1 SLC19A2 SLC1A3 SLC1A4 SLC1A5 SLC20A1 SLC20A2 SLC22A23
SLC22A4 SLC22A5 SLC24A1 SLC25A1 SLC25A11 SLC25A12 SLC25A15 SLC25A19 SLC25A20 SLC25A21 SLC25A22 SLC25A23 SLC25A25 SLC25A26 SLC25A28 SLC25A29 SLC25A3 SLC25A30 SLC25A32 SLC25A33 SLC25A35 SLC25A37 SLC25A39 SLC25A42 SLC25A44
SLC25A45 SLC25A46 SLC25A51 SLC25A6 SLC26A2 SLC26A4 SLC26A6 SLC27A1 SLC27A3 SLC27A5 SLC29A1 SLC2A1 SLC2A10 SLC2A11 SLC2A4 SLC2A4RG SLC2A6 SLC2A8 SLC2A9 SLC30A1 SLC30A3 SLC30A5 SLC30A6 SLC31A1 SLC33A1
SLC33A2 SLC35A2 SLC35A3 SLC35A4 SLC35A5 SLC35B1 SLC35B2 SLC35B3 SLC35B4 SLC35C1 SLC35D1 SLC35E1 SLC35E2A SLC35E3 SLC35E4 SLC35F5 SLC35F6 SLC35H1 SLC36A4 SLC37A1 SLC38A1 SLC38A10 SLC38A12 SLC38A2 SLC38A6
SLC38A7 SLC39A1 SLC39A13 SLC39A14 SLC39A6 SLC39A7 SLC39A9 SLC3A2 SLC41A1 SLC41A2 SLC43A1 SLC43A2 SLC45A4 SLC46A3 SLC48A1 SLC49A3 SLC49A4 SLC4A11 SLC4A1AP SLC4A7 SLC4A8 SLC50A1 SLC52A2 SLC5A3 SLC5A6
SLC60A1 SLC61A1 SLC66A1 SLC66A2 SLC66A3 SLC67A1 SLC68A1 SLC6A4 SLC6A6 SLC7A1 SLC7A11 SLC7A2 SLC7A5 SLC7A6 SLC7A6OS SLC7A7 SLC8B1 SLC9A1 SLC9A5 SLC9A6 SLC9A8 SLCO2B1 SLCO4A1 SLCO5A1 SLF2
SLFN11 SLFN12 SLFN13 SLFN5 SLK SLTM SLU7 SLX4IP SMAD1 SMAD3 SMAD4 SMAD5 SMAD7 SMAGP SMAP1 SMAP2 SMARCA2 SMARCA4 SMARCA5 SMARCC1 SMARCC2 SMARCD1 SMARCD2 SMC2 SMC3
SMC4 SMC5 SMC6 SMCR8 SMDT1 SMG1 SMG5 SMG6 SMG7 SMG9 SMIM10 SMIM10L1 SMIM14 SMIM19 SMIM26 SMIM29 SMIM36 SMIM7 SMNDC1 SMOC1 SMPD1 SMPD4 SMS SMTN SMU1
SMURF2 SMYD5 SNAI1 SNAP23 SNAP29 SNAP47 SNAPC1 SNAPC2 SNAPC3 SNAPC4 SNAPC5 SNAPIN SNCG SND1 SNF8 SNIP1 SNPH SNRK SNRNP35 SNRNP70 SNRPA1 SNRPB SNRPC SNRPD1 SNRPD2
SNRPD3 SNRPE SNRPF SNTB2 SNU13 SNUPN SNX1 SNX11 SNX13 SNX14 SNX15 SNX16 SNX17 SNX21 SNX25 SNX27 SNX33 SNX4 SNX5 SNX7 SNX9 SOCS1 SOCS2 SOCS3 SOCS4
SOCS5 SOCS6 SOCS7 SOD1 SOD2 SOHLH2 SON SORBS1 SORBS3 SOS1 SOWAHC SOX12 SOX13 SOX17 SOX18 SOX7 SP1 SP100 SP2 SP3 SP4 SP6 SPAAR SPACA9 SPAG1
SPAG4 SPAG5 SPAG7 SPAG8 SPAG9 SPARC SPART SPAST SPATA1 SPATA13 SPATA2 SPATA20 SPATA2L SPATA33 SPATA7 SPATC1 SPATC1L SPATS2 SPC24 SPCS1 SPCS2 SPCS3 SPDYC SPECC1 SPECC1L
SPEN SPESP1 SPG11 SPG21 SPG7 SPHK1 SPHK2 SPIN2B SPINDOC SPIRE1 SPNS1 SPNS2 SPNS3 SPOP SPPL2A SPPL2B SPRED1 SPRED2 SPRED3 SPRING SPRTN SPRY1 SPRY2 SPRY4 SPRYD3
SPRYD4 SPRYD7 SPSB1 SPSB2 SPTAN1 SPTBN4 SPTLC1 SPTLC2 SPTY2D1 SQLE SQSTM1 SRBD1 SRCAP SRD5A1 SRD5A3 SREBF1 SREBF2 SREK1 SRF SRFBP1 SRGAP1 SRGAP3 SRGN SRI SRP14
SRP54 SRP68 SRP72 SRP9 SRPK1 SRPRA SRR SRRD SRRM1 SRRM2 SRRM5 SRRT SRSF1 SRSF10 SRSF11 SRSF2 SRSF3 SRSF4 SRSF5 SRSF6 SRSF7 SRSF9 SRXN1 SS18 SS18L1
SS18L2 SSB SSBP2 SSBP3 SSBP4 SSC4D SSC5D SSH1 SSH2 SSNA1 SSPOP SSR1 SSR2 SSR3 SSRP1 SSTR5 SSU72 ST13 ST3GAL1 ST3GAL2 ST3GAL3 ST3GAL5 ST3GAL6 ST6GAL1 ST6GALNAC3
ST6GALNAC4 ST6GALNAC6 ST7 ST7L ST8SIA4 STAB1 STAG1 STAM2 STAP2 STARD10 STARD13 STARD3NL STARD4 STARD9 STAT1 STAT2 STAT3 STAT5A STAT5B STAT6 STAU1 STC2 STEAP1B STEAP2 STIM1
STIM2 STING1 STK10 STK11 STK16 STK17A STK17B STK3 STK32B STK32C STK35 STK38 STK38L STK4 STK40 STKLD1 STMN1 STMP1 STN1 STOM STOML1 STOML2 STPG1 STRADA STRADB
STRAP STRIP1 STRN STRN3 STRN4 STT3B STUB1 STX11 STX12 STX1B STX3 STX5 STX6 STX7 STXBP1 STXBP3 STYX STYXL1 SUB1 SUCLA2 SUCLG1 SUCO SUFU SUGCT SUGP1
SUGP2 SUGT1 SULT1C4 SUMF1 SUMF2 SUMO1 SUMO2 SUN2 SUOX SUPT16H SUPT3H SUPT4H1 SUPT5H SUPT6H SURF4 SUSD5 SUSD6 SVBP SVIP SWAP70 SWI5 SWT1 SYAP1 SYCE2 SYDE1
SYDE2 SYMPK SYNCRIP SYNE1 SYNGAP1 SYNGR3 SYNGR4 SYNJ1 SYNJ2 SYNPO SYNPO2 SYNRG SYP SYPL1 SYS1 SYS1-DBNDD2 SYT1 SYT11 SYT14 SYVN1 SZRD1 SZT2 TAB1 TACC1 TACC3
TACO1 TADA3 TAF1 TAF10 TAF12 TAF13 TAF15 TAF1C TAF1D TAF4 TAF4B TAF5 TAF6 TAF6L TAF7 TAF8 TAF9 TAF9B TAFA2 TAFAZZIN TAGLN2 TAL1 TALDO1 TAMALIN TAMM41
TANC1 TANGO2 TANK TAOK1 TAOK2 TAOK3 TAP2 TAPBP TAPBPL TAPT1 TARBP1 TARBP2 TARDBP TARS1 TARS2 TASOR2 TATDN1 TATDN2 TAX1BP1 TBC1D10A TBC1D12 TBC1D13 TBC1D14 TBC1D15 TBC1D16
TBC1D17 TBC1D22A TBC1D23 TBC1D2B TBC1D32 TBC1D4 TBC1D5 TBC1D8 TBC1D9 TBCC TBCCD1 TBCD TBCK TBK1 TBL1X TBL1XR1 TBL2 TBL3 TBPL1 TBX18 TBX6 TBXA2R TBXAS1 TCAF1 TCAIM
TCEA1 TCEA2 TCEANC TCEANC2 TCF19 TCF25 TCF4 TCF7L1 TCF7L2 TCFL5 TCHP TCIM TCIRG1 TCN2 TCOF1 TCP1 TCP11L1 TCP11L2 TCTA TCTN1 TCTN3 TDG TDP1 TDP2 TDRD10
TDRKH TEAD1 TEAD2 TEAD4 TECPR1 TECPR2 TECR TEDC1 TEF TEN1 TENM3 TENT4A TENT4B TENT5A TENT5B TENT5C TEPSIN TERF2 TERF2IP TESK1 TESK2 TET2 TET3 TEX10 TEX2
TEX22 TEX261 TEX264 TEX38 TFAP4 TFB1M TFB2M TFCP2 TFE3 TFEB TFEC TFG TFIP11 TFPI TFPI2 TGDS TGFB1 TGFB2 TGFBI TGFBR1 TGFBR2 TGFBR3 TGIF1 TGIF2 TGIF2-RAB5IF
TGOLN2 THADA THAP1 THAP10 THAP11 THAP12 THAP2 THAP4 THAP5 THAP6 THAP7 THAP8 THAP9 THBD THBS1 THBS3 THEM4 THEM6 THNSL1 THOC1 THOC5 THOP1 THRAP3 THSD1 THSD4
THUMPD3 TIA1 TIAL1 TIAM2 TICAM1 TICAM2 TIE1 TIFA TIGAR TIGD1 TIGD2 TIGD3 TIGD4 TIGD5 TIGD6 TIGD7 TIMCC TIMM10B TIMM13 TIMM17A TIMM17B TIMM21 TIMM22 TIMM29 TIMM44
TIMM8A TIMM8B TIMMDC1 TIMP1 TINAGL1 TINF2 TIPARP TIPE1 TIPIN TIPRL TJAP1 TJP1 TJP2 TK2 TKFC TKT TLCD1 TLCD3B TLE1 TLE3 TLE4 TLE6 TLK1 TLN1 TLNRD1
TLR4 TM2D2 TM2D3 TM4SF1 TM7SF2 TM7SF3 TM9SF1 TM9SF2 TM9SF3 TM9SF4 TMA7 TMBIM1 TMBIM4 TMBIM6 TMC1 TMCC3 TMCO6 TMED1 TMED10 TMED2 TMED4 TMED5 TMED7 TMEM101 TMEM102
TMEM105 TMEM106A TMEM11 TMEM115 TMEM116 TMEM120A TMEM123 TMEM127 TMEM129 TMEM132A TMEM134 TMEM138 TMEM141 TMEM143 TMEM144 TMEM14A TMEM14B TMEM14C TMEM150A TMEM158 TMEM160 TMEM161A TMEM165 TMEM167B TMEM170A
TMEM170B TMEM175 TMEM177 TMEM179B TMEM18 TMEM184B TMEM184C TMEM187 TMEM200B TMEM201 TMEM203 TMEM204 TMEM205 TMEM208 TMEM209 TMEM214 TMEM217 TMEM219 TMEM220 TMEM222 TMEM223 TMEM230 TMEM231 TMEM232 TMEM234
TMEM237 TMEM242 TMEM243 TMEM248 TMEM250 TMEM255B TMEM256 TMEM256-PLSCR3 TMEM258 TMEM259 TMEM263 TMEM267 TMEM33 TMEM35B TMEM38A TMEM39A TMEM39B TMEM41A TMEM41B TMEM42 TMEM43 TMEM44 TMEM50A TMEM52 TMEM59
TMEM60 TMEM62 TMEM63B TMEM64 TMEM65 TMEM69 TMEM70 TMEM79 TMEM80 TMEM87B TMEM91 TMEM9B TMF1 TMOD3 TMPPE TMSB4X TMTC1 TMTC2 TMUB2 TMX1 TMX3 TMX4 TNFAIP1 TNFAIP2 TNFAIP3
TNFAIP8 TNFRSF10A TNFRSF10B TNFRSF10C TNFRSF10D TNFRSF19 TNFRSF1A TNFRSF1B TNFRSF21 TNFRSF6B TNFRSF9 TNFSF10 TNFSF13 TNFSF15 TNFSF18 TNFSF9 TNIP1 TNIP2 TNIP3 TNK2 TNKS TNKS2 TNNC2 TNNI3K TNPO1
TNPO2 TNRC18 TNRC6B TNRC6C TNS1 TNS2 TNS3 TNXB TOB1 TOB2 TOE1 TOGARAM1 TOM1 TOM1L2 TOMM20 TOMM22 TOMM40 TOMM6 TOMM7 TONSL TOP1 TOP1MT TOP2B TOP3A TOP6BL
TOR1A TOR1AIP2 TOR1B TOR2A TOR4A TOX4 TP53 TP53BP2 TP53I11 TP53INP1 TP53INP2 TP53RK TPBGL TPCN1 TPCN2 TPD52L2 TPI1 TPK1 TPM1 TPM2 TPM3 TPM4 TPMT TPP1 TPP2
TPR TPRA1 TPRKB TPRN TPST1 TPST2 TPT1 TPX2 TRA2A TRA2B TRABD TRAC TRAF1 TRAF3 TRAF3IP2 TRAFD1 TRAJ7 TRAK2 TRAM1 TRAM2 TRAP1 TRAPPC1 TRAPPC11 TRAPPC13 TRAPPC14
TRAPPC2 TRAPPC2B TRAPPC2L TRAPPC3 TRAPPC4 TRAPPC6A TRAPPC9 TRBV27 TRDMT1 TREX1 TRIAP1 TRIB1 TRIB2 TRIB3 TRIM13 TRIM14 TRIM2 TRIM23 TRIM25 TRIM26 TRIM27 TRIM28 TRIM3 TRIM32 TRIM33
TRIM37 TRIM4 TRIM41 TRIM44 TRIM45 TRIM46 TRIM47 TRIM5 TRIM52 TRIM56 TRIM59 TRIM65 TRIM66 TRIM67 TRIM68 TRIM69 TRIM8 TRIO TRIOBP TRIP10 TRIP11 TRIP12 TRIP4 TRIQK TRIR
TRIT1 TRMO TRMT1 TRMT10A TRMT10C TRMT11 TRMT112 TRMT13 TRMT1L TRMT2A TRMT44 TRMT5 TRMT6 TRMT61B TRMU TRNAU1AP TRNP1 TROAP TRPC4AP TRPM1 TRPM4 TRPM7 TRUB2 TSACC TSC2
TSC22D1 TSC22D2 TSC22D3 TSC22D4 TSEN15 TSEN2 TSEN34 TSEN54 TSFM TSG101 TSGA10 TSKU TSLIG1 TSLIG3A TSN TSNAX TSNAX-DISC1 TSNAXIP1 TSPAN1 TSPAN10 TSPAN14 TSPAN15 TSPAN17 TSPAN18 TSPAN4
TSPAN5 TSPAN9 TSPO TSPYL4 TSR1 TSR3 TSSC4 TSSK6 TTBK1 TTBK2 TTC12 TTC14 TTC16 TTC17 TTC19 TTC21B TTC23 TTC23L TTC27 TTC3 TTC32 TTC39A TTC39B TTC7A TTC9C
TTF2 TTI2 TTLL1 TTLL11 TTLL12 TTLL13 TTLL4 TTLL6 TTPAL TTYH3 TUBA1A TUBA1B TUBA1C TUBA4A TUBB TUBB2A TUBB3 TUBB4B TUBB6 TUBD1 TUBE1 TUBG1 TUBG2 TUBGCP2 TUBGCP6
TUFM TUFT1 TULP3 TUSC2 TUT1 TUT4 TUT7 TVP23B TWF1 TWIST2 TWSG1 TXLNA TXLNB TXLNG TXN2 TXNDC11 TXNDC12 TXNDC15 TXNDC17 TXNDC5 TXNDC9 TXNIP TXNL1 TXNL4A TXNL4B
TXNRD1 TXNRD2 TYK2 TYSND1 TYW1 TYW1B TYW3 TYW5 TZMP1 U2AF1L4 UACA UAP1 UBA1 UBA2 UBA3 UBA5 UBA52 UBA6 UBAC1 UBAC2 UBALD2 UBAP1 UBAP2L UBB UBC
UBD UBE2B UBE2D2 UBE2D3 UBE2D4 UBE2E1 UBE2E2 UBE2G1 UBE2G2 UBE2H UBE2I UBE2J1 UBE2M UBE2N UBE2Q1 UBE2R2 UBE2S UBE2V1 UBE2V2 UBE2W UBE2Z UBE3A UBE4A UBE4B UBFD1
UBL3 UBL7 UBLCP1 UBN1 UBN2 UBOX5 UBP1 UBQLN4 UBR1 UBR2 UBR4 UBR5 UBR7 UBTD1 UBTF UBXN1 UBXN11 UBXN2A UBXN4 UBXN6 UBXN7 UCHL3 UCHL5 UCK2 UCKL1
UCN2 UEVLD UFD1 UFL1 UFSP2 UGCG UGDH UGGT1 UGP2 UHRF1 UHRF2 UIMC1 ULBP2 ULK4 UMAD1 UMPS UNC119B UNC13A UNC13B UNC13D UNC45A UNK UNKL UPF1 UPF3A
UPF3B UPK3A UPP1 UQCC1 UQCC2 UQCC3 UQCC4 UQCC5 UQCC6 UQCR10 UQCR11 UQCRB UQCRC1 UQCRC2 UQCRQ URB1 URGCP URM1 UROD UROS USB1 USE1 USF1 USHBP1 USO1
USP1 USP10 USP11 USP12 USP14 USP15 USP16 USP2 USP20 USP22 USP24 USP25 USP31 USP32 USP34 USP35 USP36 USP37 USP39 USP4 USP40 USP42 USP45 USP47 USP48
USP49 USP6NL USP7 USP8 USP9X USPL1 UTP11 UTP15 UTP18 UTP25 UTP4 UTP6 UTRN UTS2B UVRAG UVSSA UXS1 VAC14 VAMP1 VAMP2 VAMP8 VAPA VAPB VARS1 VARS2
VASH1 VASN VASP VAT1 VAV2 VAX2 VCAM1 VCF1 VCL VCP VCPIP1 VCPKMT VDAC1 VDAC2 VDAC3 VDR VEGFB VEGFC VEPH1 VEZF1 VEZT VGF VGLL4 VHL VIM
VIRMA VKORC1 VMA12 VMA22 VMAC VMP1 VPS11 VPS13A VPS13C VPS13D VPS18 VPS26A VPS26B VPS26C VPS28 VPS29 VPS33A VPS35 VPS35L VPS36 VPS37A VPS37B VPS37C VPS45 VPS4A
VPS52 VPS53 VPS72 VPS9D1 VRK1 VRK2 VRK3 VRTN VSIG10 VSIG10L VSIR VTA1 VWA5A VWA7 VWF WAC WAPL WARS1 WARS2 WASF1 WASF2 WASHC3 WASHC4 WASHC5 WASL
WBP1 WBP1L WBP2 WBP4 WDCP WDFY1 WDFY2 WDFY3 WDHD1 WDPCP WDR1 WDR11 WDR12 WDR18 WDR19 WDR20 WDR25 WDR26 WDR27 WDR3 WDR31 WDR33 WDR36 WDR37 WDR38
WDR4 WDR45 WDR46 WDR47 WDR48 WDR5 WDR54 WDR55 WDR59 WDR62 WDR7 WDR73 WDR74 WDR75 WDR76 WDR82 WDR83 WDR83OS WDR87 WDR89 WDR90 WDR97 WDSUB1 WDTC1 WFDC3
WHR1 WIPF2 WIPI1 WIZ WNK1 WNT10A WNT2B WRAP53 WRNIP1 WSB1 WSB2 WTAP WTIP WWC2 WWP2 WWTR1 XAB2 XBP1 XIAP XPA XPC XPNPEP1 XPNPEP3 XPO1 XPO5
XPO6 XPOT XPR1 XRCC1 XRCC2 XRCC3 XRCC5 XRCC6 XRN1 XRN2 XRRA1 XTBD1 XXYLT1 XYLB YAE1 YAF2 YAP1 YARS1 YARS2 YBEY YBX3 YDJC YEATS4 YES1 YIF1A
YIF1B YIPF1 YIPF2 YIPF3 YIPF5 YJU2 YJU2B YKT6 YLPM1 YME1L1 YPEL1 YPEL2 YPEL3 YPEL5 YRDC YTHDC1 YTHDC2 YTHDF1 YTHDF3 YWHAB YWHAE YWHAG YWHAQ YWHAZ YY1AP1
ZAR1L ZBBX ZBED11 ZBED4 ZBED5 ZBED6 ZBED8 ZBTB1 ZBTB10 ZBTB11 ZBTB14 ZBTB17 ZBTB20 ZBTB25 ZBTB26 ZBTB35 ZBTB37 ZBTB38 ZBTB4 ZBTB41 ZBTB42 ZBTB45 ZBTB48 ZBTB49 ZBTB5
ZBTB7C ZBTB8A ZBTB9 ZC2HC1A ZC2HC1C ZC3H10 ZC3H11A ZC3H12A ZC3H12C ZC3H13 ZC3H14 ZC3H15 ZC3H18 ZC3H3 ZC3H4 ZC3H6 ZC3H7A ZC3H7B ZC3H8 ZC3HC1 ZCCHC10 ZCCHC18 ZCCHC2 ZCCHC24 ZCCHC7
ZCCHC8 ZCWPW1 ZCWPW2 ZDHHC13 ZDHHC14 ZDHHC16 ZDHHC17 ZDHHC21 ZDHHC24 ZDHHC3 ZDHHC5 ZDHHC7 ZEB1 ZER1 ZFAND2A ZFAND2B ZFAND3 ZFAND4 ZFAND5 ZFC3H1 ZFHX2 ZFP1 ZFP14 ZFP36 ZFP36L1
ZFP41 ZFP62 ZFP69 ZFP69B ZFPL1 ZFR ZFX ZFYVE1 ZFYVE16 ZFYVE19 ZFYVE21 ZFYVE26 ZFYVE27 ZFYVE28 ZGPAT ZGRF1 ZHX1 ZHX1-C8orf76 ZHX3 ZKSCAN1 ZKSCAN2 ZKSCAN5 ZMAT3 ZMAT5 ZMIZ1
ZMIZ2 ZMPSTE24 ZMYM1 ZMYM4 ZMYM6 ZMYND19 ZMYND8 ZNF10 ZNF101 ZNF106 ZNF114 ZNF138 ZNF14 ZNF140 ZNF143 ZNF146 ZNF148 ZNF169 ZNF174 ZNF175 ZNF180 ZNF181 ZNF184 ZNF189 ZNF197
ZNF205 ZNF207 ZNF211 ZNF212 ZNF213 ZNF217 ZNF219 ZNF221 ZNF222 ZNF223 ZNF225 ZNF226 ZNF227 ZNF23 ZNF232 ZNF235 ZNF24 ZNF250 ZNF251 ZNF263 ZNF266 ZNF276 ZNF280B ZNF280D ZNF281
ZNF282 ZNF286A ZNF292 ZNF3 ZNF300 ZNF304 ZNF318 ZNF319 ZNF324 ZNF324B ZNF326 ZNF333 ZNF335 ZNF337 ZNF33A ZNF33B ZNF34 ZNF341 ZNF343 ZNF345 ZNF347 ZNF383 ZNF385A ZNF394 ZNF396
ZNF397 ZNF398 ZNF408 ZNF41 ZNF410 ZNF414 ZNF417 ZNF425 ZNF426 ZNF428 ZNF43 ZNF436 ZNF438 ZNF444 ZNF446 ZNF460 ZNF467 ZNF470 ZNF473 ZNF48 ZNF487 ZNF488 ZNF490 ZNF491 ZNF496
ZNF497 ZNF500 ZNF507 ZNF511 ZNF511-PRAP1 ZNF512 ZNF512B ZNF513 ZNF517 ZNF521 ZNF524 ZNF526 ZNF527 ZNF543 ZNF544 ZNF547 ZNF552 ZNF555 ZNF557 ZNF562 ZNF565 ZNF566 ZNF569 ZNF57 ZNF570
ZNF574 ZNF576 ZNF579 ZNF580 ZNF581 ZNF583 ZNF584 ZNF587 ZNF589 ZNF593 ZNF597 ZNF598 ZNF605 ZNF609 ZNF611 ZNF613 ZNF615 ZNF616 ZNF620 ZNF621 ZNF623 ZNF624 ZNF627 ZNF628 ZNF639
ZNF641 ZNF646 ZNF653 ZNF654 ZNF658 ZNF668 ZNF669 ZNF670 ZNF670-ZNF695 ZNF674 ZNF678 ZNF684 ZNF687 ZNF688 ZNF689 ZNF691 ZNF696 ZNF697 ZNF7 ZNF703 ZNF705A ZNF706 ZNF721 ZNF740 ZNF75A
ZNF76 ZNF761 ZNF764 ZNF766 ZNF768 ZNF77 ZNF770 ZNF771 ZNF774 ZNF775 ZNF778 ZNF782 ZNF785 ZNF786 ZNF787 ZNF790 ZNF791 ZNF799 ZNF8 ZNF805 ZNF81 ZNF821 ZNF823 ZNF827 ZNF83
ZNF839 ZNF84 ZNF843 ZNF846 ZNF852 ZNF860 ZNF862 ZNF865 ZNF875 ZNF878 ZNF879 ZNF891 ZNF91 ZNFX1 ZNHIT1 ZNHIT2 ZNHIT6 ZNRD2 ZNRF1 ZNRF3 ZSCAN10 ZSCAN2 ZSCAN30 ZSCAN32 ZSCAN5A
ZSCAN9 ZSWIM2 ZSWIM3 ZSWIM4 ZSWIM6 ZSWIM7 ZSWIM8 ZSWIM9 ZW10 ZXDC ZYX ZZEF1 ZZZ3
